Organism: Escherichia coli K-12 MG1655
Source: iModulonDB, dataset precise815
Method: independent component analysis of an RNA expression compendium
Expression variance explained: 0.20%

Member genes:
- frmB (b0355): S-formylglutathione hydrolase FrmB [Function unknown]
- frmA (b0356): S-(hydroxymethyl)glutathione dehydrogenase [Energy production and conversion]
- frmR (b0357): DNA-binding transcriptional repressor FrmR [Transcription]
- abgR (b1339): putative LysR-type DNA-binding transcriptional regulator AbgR [Transcription]
- smrA (b1340): DNA endonuclease SmrA [Replication, recombination and repair]
- dgcM (b1341): diguanylate cyclase DgcM [Signal transduction mechanisms]
- zntB (b1342): Zn(2(+)):H(+) symporter [Inorganic ion transport and metabolism]
- ynaL (b4743): protein YnaL
- dbpA (b1343): ATP-dependent RNA helicase DbpA [Nucleotide transport and metabolism]
- ttcA (b1344): tRNA cytosine(32) 2-sulfurtransferase TtcA [Translation, ribosomal structure and biogenesis]
- intR (b1345): Rac prophage; putative integrase [Replication, recombination and repair]
- recT (b1349): Rac prophage; recombinase, DNA renaturation [Replication, recombination and repair]
- racR (b1356): Rac prophage; DNA-binding transcriptional repressor RacR [Transcription]
- ydaS (b1357): Rac prophage; toxin YdaS [Function unknown]
- ydaW (b1361): Rac prophage; putative uncharacterized protein YdaW [Transcription]
- uspF (b1376): nucleotide binding filament protein [Signal transduction mechanisms]
- ydbK (b1378): putative pyruvate-flavodoxin oxidoreductase [Energy production and conversion]
- ydbJ (b4529): DUF333 domain-containing protein YdbJ [Function unknown]
- hslJ (b1379): lipoprotein implicated in Novobiocin resistance [Post-translational modification, protein turnover,and chaperones]
- ldhA (b1380): D-lactate dehydrogenase [Energy production and conversion]
- ydbH (b1381): PF11739 family protein YdbH [Function unknown]
- ynbE (b1382): lipoprotein YnbE [Function unknown]
- ydbL (b1383): DUF1318 domain-containing protein YdbL [Function unknown]
- feaR (b1384): DNA-binding transcriptional activator FeaR [Transcription]
- feaB (b1385): phenylacetaldehyde dehydrogenase [Energy production and conversion]
- tynA (b1386): copper-containing amine oxidase [Secondary metabolites biosynthesis, transport, and catabolism]
- paaI (b1396): phenylacetyl-CoA thioesterase [Secondary metabolites biosynthesis, transport, and catabolism]
- paaJ (b1397): beta-ketoadipyl-CoA thiolase [Lipid transport and metabolism]
- paaK (b1398): phenylacetate-CoA ligase [Coenzyme transport and metabolism]
- paaX (b1399): DNA-binding transcriptional repressor PaaX [Transcription]
- paaY (b1400): 2-hydroxycyclohepta-1,4,6-triene-1-carboxyl-CoA thioesterase [Function unknown]
- ydbA (b4492): putative outer membrane protein, N-terminal fragment [Intracellular trafficking, secretion, and vesicular transport]
- pdxI (b1406): pyridoxine 4-dehydrogenase [Energy production and conversion]
- ydbD (b1407): DUF2773 domain-containing protein YdbD [Function unknown]
- ynbC (b1410): hydrolase/methyltransferase domain-containing protein YnbC [Lipid transport and metabolism]
- ynbD (b1411): putative phosphatase [Lipid transport and metabolism]
- azoR (b1412): FMN dependent NADH:quinone oxidoreductase [Lipid transport and metabolism]
- hrpA (b1413): ATP-dependent RNA helicase HrpA [Replication, recombination and repair]
- ydcF (b1414): DUF218 domain-containing protein YdcF [Function unknown]
- aldA (b1415): aldehyde dehydrogenase A [Energy production and conversion]
- gapC (b4493): glyceraldehyde-3-phosphate dehydrogenase [Carbohydrate transport and metabolism]
- cybB (b1418): cytochrome b561 [Energy production and conversion]
- ydcA (b1419): protein YdcA
- hokB (b4428): toxin HokB [Function unknown]
- mokB (b1420): putative regulatory protein MokB
- ydcI (b1422): putative DNA-binding transcriptional repressor YdcI [Transcription]
- ydcJ (b1423): DUF1338 domain-containing protein YdcJ [Function unknown]
- opgD (b1424): glucan biosynthesis protein D [Inorganic ion transport and metabolism]
- ydcH (b1426): protein YdcH [Function unknown]
- rimL (b1427): ribosomal-protein-L12-serine acetyltransferase [Translation, ribosomal structure and biogenesis]
- ydcK (b1428): putative enzyme YdcK [Function unknown]
- tehA (b1429): tellurite resistance protein [Inorganic ion transport and metabolism]
- tehB (b1430): tellurite methyltransferase [Secondary metabolites biosynthesis, transport, and catabolism]
- ydcL (b1431): DUF3313 domain-containing lipoprotein YdcL [Cell wall/membrane/envelope biogenesis]
- insQ (b1432): putative insertion element transposase InsQ [Replication, recombination and repair]
- ydcO (b1433): putative transport protein YdcO [Secondary metabolites biosynthesis, transport, and catabolism]
- sutR (b1434): DNA-binding transcriptional dual regulator SutR [Transcription]
- rlhA (b1435): 23S rRNA 5-hydroxycytidine C2501 synthase [Post-translational modification, protein turnover,and chaperones]
- yncJ (b1436): protein YncJ [Function unknown]
- hicA (b4532): toxin of the HicA-HicB toxin-antitoxin system [Translation, ribosomal structure and biogenesis]
- hicB (b1438): antitoxin of the HicA-HicB toxin-antitoxin system [Transcription]
- ydcR (b1439): fused putative DNA-binding transcriptional regulator/putative aminotransferase YdcR [Transcription]
- ydcS (b1440): putative ABC transporter periplasmic binding protein/polyhydroxybutyrate synthase [Inorganic ion transport and metabolism]
- ydcT (b1441): putative ABC transporter ATP-binding protein YdcT [Inorganic ion transport and metabolism]
- ydcU (b1442): putative ABC transporter membrane subunit YdcU [Inorganic ion transport and metabolism]
- ydcV (b1443): putative ABC transporter membrane subunit YdcV [Inorganic ion transport and metabolism]
- patD (b1444): gamma-aminobutyraldehyde dehydrogenase [Energy production and conversion]
- ortT (b1445): orphan toxin OrtT [Function unknown]
- ydcY (b1446): DUF2526 domain-containing protein YdcY [Function unknown]
- ydcZ (b1447): putative inner membrane protein [Function unknown]
- mnaT (b1448): L-amino acid N-acyltransferase [Cell wall/membrane/envelope biogenesis]
- curA (b1449): NADPH-dependent curcumin/dihydrocurcumin reductase [Function unknown]
- mcbR (b1450): DNA-binding transcriptional dual regulator McbR [Transcription]
- yncD (b1451): putative TonB-dependent outer membrane receptor [Inorganic ion transport and metabolism]
- yncE (b1452): PQQ-like domain-containing protein YncE [Function unknown]
- ansP (b1453): L-asparagine transporter [Amino acid transport and metabolism]
- yncG (b1454): putative glutathione S-transferase YncG [Post-translational modification, protein turnover,and chaperones]
- yncI (b1459): putative transposase YncI [Replication, recombination and repair]
- pptA (b1461): putative 4-oxalocrotonate tautomerase (4-OT) [Function unknown]
- yddH (b1462): flavin reductase-like protein YddH [Function unknown]
- nhoA (b1463): arylamine N-acetyltransferase [Secondary metabolites biosynthesis, transport, and catabolism]
- yddE (b1464): PF02567 family protein YddE [Function unknown]
- yddG (b1473): aromatic amino acid exporter [Amino acid transport and metabolism]
- fdnI (b1476): formate dehydrogenase N subunit gamma [Energy production and conversion]
- yddM (b1477): putative DNA-binding transcriptional regulator YddM [Transcription]
- adhP (b1478): ethanol dehydrogenase/alcohol dehydrogenase [Energy production and conversion]
- maeA (b1479): malate dehydrogenase, NAD-requiring [Energy production and conversion]
- sra (b1480): 30S ribosomal subunit protein S22 [Translation, ribosomal structure and biogenesis]
- osmC (b1482): osmotically inducible peroxiredoxin [Post-translational modification, protein turnover,and chaperones]
- ddpF (b1483): putative D,D-dipeptide ABC transporter ATP-binding subunit DdpF [Inorganic ion transport and metabolism]
- ddpD (b1484): putative D,D-dipeptide ABC transporter ATP-binding subunit DdpD [Inorganic ion transport and metabolism]
- ddpC (b1485): putative D,D-dipeptide ABC transporter membrane subunit DdpC [Amino acid transport and metabolism]
- ddpB (b1486): putative D,D-dipeptide ABC transporter membrane subunit DdpB [Amino acid transport and metabolism]
- ddpA (b1487): putative D,D-dipeptide ABC transporter periplasmic binding protein [Amino acid transport and metabolism]
- ddpX (b1488): D-alanyl-D-alanine dipeptidase [Cell wall/membrane/envelope biogenesis]
- dosP (b1489): oxygen-sensing c-di-GMP phosphodiesterase DosP [Signal transduction mechanisms]
- dosC (b1490): diguanylate cyclase DosC [Signal transduction mechanisms]
- yddW (b1491): putative lipoprotein YddW [Function unknown]
- pqqL (b1494): putative zinc peptidase [Function unknown]
- yddB (b1495): putative TonB-dependent receptor [Inorganic ion transport and metabolism]
- yddA (b1496): ABC transporter family protein YddA [Inorganic ion transport and metabolism]
- ydeN (b1498): putative sulfatase [Inorganic ion transport and metabolism]
- rbsB (b3751): ribose ABC transporter periplasmic binding protein [Carbohydrate transport and metabolism]
- rbsK (b3752): ribokinase [Nucleotide transport and metabolism]
- gltP (b4077): glutamate/aspartate : H(+) symporter GltP [Energy production and conversion]
- yjhZ (b4657): KpLE2 phage-like element; putative acetyltransferase YjhZ [Translation, ribosomal structure and biogenesis]
- deoA (b4382): thymidine phosphorylase [Nucleotide transport and metabolism]

iModulon: PAL Del-2 iModulon
Category: Unknown
